HMBS (Homo sapiens): relations recorded in curated interaction databases

HMBS interacts with APP (BioGRID) [PMID 21832049]; EWSR1 (BioGRID) [PMID 24999758]; GABRE (IntAct/BioGRID) [PMID 26186194, 28514442, 33961781]; GSK3A (IntAct/BioGRID) [PMID 30824926]; HNRNPA1 (BioGRID) [PMID 26344197]; HTT (IntAct) [PMID 32814053]; MAX (BIND) [PMID 12808131]; NPEPL1 (BioGRID) [PMID 26344197]; NR2C2 (BioGRID) [PMID 30463901]; PDIA3 (BioGRID) [PMID 26344197]; PICK1 (IntAct/BioGRID) [PMID 32296183]; PRKN (BioGRID) [PMID 35256949, 35509820, 35987950]; RANBP9 (BioGRID/HPRD) [PMID 12917623]; SAR1A (BioGRID) [PMID 26344197]; TP53I3 (BioGRID) [PMID 26344197]; TRIM67 (BioGRID) [PMID 36215168]; UMPS (BioGRID) [PMID 26344197]; XPO7 (IntAct) [PMID 29748336]; YTHDF2 (BioGRID) [PMID 26344197]; ZDHHC17 (IntAct/BioGRID) [PMID 24705354].